metoprolol
Homo sapiens, DSigDB

Evidence: ChEMBL activity

Targets (1):
- ADRB1 (adrenoceptor beta 1)
